Organism: Mus musculus
Source: RegNetwork

Targets (30):
Cebpz, Polr2f, Polr3g, Polr3h, Dkc1, Esf1, Brix1, Polr3a, Naa15, Cops2, Polr2l, Polr3d, Polr3k, Polr2k, Polr3e, Abce1, Nucleolin, Wdr75, Hspd1, Polr3b, Polr3f, Zc3h15, Lzts1, Polr2e, Dnajc2,
Pnn, Polr1c, Nop58, Polr2h, Npm1

Regulator: Ssb (small RNA binding exonuclease protection factor La)
